# retinitis pigmentosa

Organism: Rattus norvegicus
Source: Alliance of Genome Resources disease annotations
Evidence codes: IAGP association of genotype and phenotype; IDA direct assay; IEA electronic annotation; IEP expression pattern; IMP mutant phenotype

A retinal degeneration characterized by the gradual deterioration of the photoreceptors or the retinal pigment epithelium of the retina leading to progressive sight loss.

Associated genes (72):
- Cntf (ciliary neurotrophic factor): marker, IEP PMID:24558606
- Nrl (neural retina leucine zipper): implicated via orthology, IEA based on NRL (Hsa)
- Edn1 (endothelin 1): marker via orthology, IEA based on EDN1 (Hsa)
- Cerkl (CERK like autophagy regulator): implicated via orthology, IEA based on cerkl (Dre); IEA based on CERKL (Hsa)
- Pde6b (phosphodiesterase 6B): implicated via orthology, IEA based on Pde6b (Mmu) | implicated, IMP PMID:31009522; IMP (Pde6b<em1Baek>) PMID:31009522
- Ush2a (usherin): implicated via orthology, IEA based on USH2A (Hsa); IEA based on ush2a (Dre)
- Slc6a6 (solute carrier family 6 member 6): implicated via orthology, IEA based on Slc6a6 (Mmu)
- Mfrp (membrane frizzled-related protein): implicated via orthology, IEA based on MFRP (Hsa)
- Ccdc66 (coiled-coil domain containing 66): implicated via orthology, IEA based on Ccdc66 (Mmu)
- Grin2b (glutamate ionotropic receptor NMDA type subunit 2B): marker, IEP PMID:11925013
- Cat (catalase): implicated via orthology, IEA based on CAT (Hsa)
- Rpgr (retinitis pigmentosa GTPase regulator): implicated via orthology, IEA based on RPGR (Hsa)
- Dact2 (dishevelled-binding antagonist of beta-catenin 2): implicated via orthology, IEA based on dact2 (Dre)
- Dhx38 (DEAH-box helicase 38): implicated via orthology, IEA based on PRP16 (Sce)
- Crb1 (crumbs cell polarity complex component 1): implicated via orthology, IEA based on CRB1 (Hsa); IEA based on CRB1 (Hsa), crb (Dme)
- Lrat (lecithin retinol acyltransferase): implicated via orthology, IEA based on LRAT (Hsa)
- Agtpbp1 (ATP/GTP binding carboxypeptidase 1): implicated via orthology, IEA based on Agtpbp1 (Mmu)
- Aipl1 (AIP like 1 HSP90 co-chaperone): implicated via orthology, IEA based on AIPL1 (Hsa)
- Trnt1 (tRNA nucleotidyl transferase 1): implicated via orthology, IEA based on TRNT1 (Hsa)
- Ngf (nerve growth factor): marker, IEP PMID:20595895
- Fgfr2 (fibroblast growth factor receptor 2): implicated, IDA PMID:11319911
- Kl (Klotho): marker, IEP PMID:23796581
- Cwc27 (CWC27 spliceosome associated cyclophilin): implicated via orthology, IEA based on CWC27 (Hsa), Cwc27 (Mmu)
- Fscn2 (fascin actin-bundling protein 2, retinal): implicated via orthology, IEA based on FSCN2 (Hsa)
- Rlbp1 (retinaldehyde binding protein 1): implicated via orthology, IEA based on RLBP1 (Hsa), rlbp1a (Dre)
- Mfsd8 (major facilitator superfamily domain containing 8): implicated via orthology, IEA based on MFSD8 (Hsa)
- Crb2 (crumbs cell polarity complex component 2): implicated via orthology, IEA based on Crb2 (Mmu), crb (Dme)
- Prpf31 (pre-mRNA processing factor 31): implicated via orthology, IEA based on PRP31 (Sce), Prp31 (Dme), prpf31 (Dre)
- Cep250 (centrosomal protein 250): implicated via orthology, IEA based on Cep250 (Mmu)
- Tmem67 (transmembrane protein 67): implicated via orthology, IEA based on TMEM67 (Hsa)
- Cngb1 (cyclic nucleotide gated channel subunit beta 1): implicated via orthology, IEA based on CNGB1 (Hsa), Cngb1 (Mmu)
- Ofd1 (Ofd1 centriole and centriolar satellite protein): implicated via orthology, IEA based on OFD1 (Hsa)
- Abca4 (ATP binding cassette subfamily A member 4): implicated via orthology, IEA based on ABCA4 (Hsa)
- Epg5 (ectopic P-granules 5 autophagy tethering factor): implicated via orthology, IEA based on Epg5 (Mmu)
- Snrnp200 (small nuclear ribonucleoprotein U5 subunit 200): implicated via orthology, IEA based on BRR2 (Sce), SNRNP200 (Hsa)
- Ift27 (intraflagellar transport 27): implicated via orthology, IEA based on ift27 (Dre)
- Opn4 (opsin 4): implicated via orthology, IEA based on ninaE (Dme)
- Fdxr (ferredoxin reductase): implicated via orthology, IEA based on ARH1 (Sce)
- LOC100911093 (CCA tRNA nucleotidyltransferase 1, mitochondrial-like): implicated via orthology, IEA based on TRNT1 (Hsa)
- Prps1l3 (phosphoribosyl pyrophosphate synthetase 1-like 3): implicated via orthology, IEA based on PRPS1 (Hsa)
- Med12 (mediator complex subunit 12): implicated via orthology, IEA based on MED12 (Hsa)
- Rho (rhodopsin): implicated via orthology, IEA based on RHO (Hsa), rho (Dre)
- Hk1 (hexokinase 1): implicated via orthology, IEA based on HK1 (Hsa)
- Clrn1 (clarin 1): implicated, IAGP PMID:12145752
- Bcan (brevican): marker via orthology, IEA based on BCAN (Hsa)
- Prps1 (phosphoribosyl pyrophosphate synthetase 1): implicated via orthology, IEA based on PRPS1 (Hsa)
- Wdr19 (WD repeat domain 19): implicated via orthology, IEA based on WDR19 (Hsa)
- Mt2 (metallothionein 2): marker, IEP PMID:20357188
- Vegfa (vascular endothelial growth factor A): marker via orthology, IEA based on VEGFA (Hsa)
- Pde6g (phosphodiesterase 6G): implicated via orthology, IEA based on Pde6g (Mmu)
- Hgf (hepatocyte growth factor): marker via orthology, IEA based on HGF (Hsa)
- Serpinf1 (serpin family F member 1): implicated via orthology, IEA based on SERPINF1 (Hsa)
- Fsd1l (fibronectin type III and SPRY domain containing 1-like): implicated via orthology, IEA based on FSD1L (Hsa)
- Rpgrip1 (RPGR interacting protein 1): implicated via orthology, IEA based on RPGRIP1 (Hsa), rpgrip1 (Dre)
- Ca4 (carbonic anhydrase 4): implicated via orthology, IEA based on CA4 (Hsa)
- Rp2 (RP2 activator of ARL3 GTPase): implicated via orthology, IEA based on RP2 (Hsa)
- Impdh1 (inosine monophosphate dehydrogenase 1): implicated via orthology, IEA based on IMPDH1 (Hsa)
- Prpf3 (pre-mRNA processing factor 3): implicated via orthology, IEA based on PRPF3 (Hsa)
- Tulp1 (TUB like protein 1): implicated via orthology, IEA based on TULP1 (Hsa)
- Cfap418 (cilia and flagella associated protein 418): implicated via orthology, IEA based on Cfap418 (Mmu)
- Pten (phosphatase and tensin homolog): marker, IEP PMID:22432009
- Cnga1 (cyclic nucleotide gated channel subunit alpha 1): implicated via orthology, IEA based on CNGA1 (Hsa)
- Prpf4 (pre-mRNA splicing tri-snRNP complex factor PRPF4): implicated via orthology, IEA based on prpf4 (Dre)
- Rgr (retinal G protein coupled receptor): implicated via orthology, IEA based on RGR (Hsa)
- Sod1 (superoxide dismutase 1): implicated via orthology, IEA based on SOD1 (Hsa)
- Pde6a (phosphodiesterase 6A): implicated via orthology, IEA based on Pde6a (Mmu)
- Aifm1 (apoptosis inducing factor, mitochondria associated 1): marker, IEP PMID:23951212
- Prpf8 (pre-mRNA processing factor 8): implicated via orthology, IEA based on PRPF8 (Hsa), prp-8 (Cel)
- Adgrv1 (adhesion G protein-coupled receptor V1): implicated via orthology, IEA based on adgrv1 (Dre)
- Rpe65 (retinoid isomerohydrolase RPE65): implicated via orthology, IEA based on RPE65 (Hsa)
- Gucy2e (guanylate cyclase 2E): implicated via orthology, IEA based on GUCY2D (Hsa)
- Prph2 (peripherin 2): implicated via orthology, IEA based on PRPH2 (Hsa)

Further genes annotated to more specific terms (95):
- Abhd12 (abhydrolase domain containing 12, lysophospholipase)
- Agbl5 (AGBL carboxypeptidase 5)
- Ahr (aryl hydrocarbon receptor)
- Alms1 (ALMS1, centrosome and basal body associated protein)
- Arhgef18 (Rho/Rac guanine nucleotide exchange factor 18)
- Arl2bp (ARF like GTPase 2 binding protein)
- Arl3 (ARF like GTPase 3)
- Arl6 (ARF like GTPase 6)
- Arsg (arylsulfatase G)
- Bbs2 (Bardet-Biedl syndrome 2)
- Best1 (bestrophin 1)
- Cacna2d4 (calcium voltage-gated channel auxiliary subunit alpha2delta 4)
- Cc2d2a (coiled-coil and C2 domain containing 2A)
- Cdh23 (cadherin-related 23)
- Cfap20 (cilia and flagella associated protein 20)
- Cib2 (calcium and integrin binding family member 2)
- Clcc1 (chloride channel CLIC-like 1)
- Cln3 (CLN3 lysosomal/endosomal transmembrane protein, battenin)
- Cnnm4 (cyclin and CBS domain divalent metal cation transport mediator 4)
- Crx (cone-rod homeobox)
- Dhdds (dehydrodolichyl diphosphate synthase subunit)
- Espn (espin)
- Exosc2 (exosome component 2)
- Fam161a (FAM161 centrosomal protein A)
- Flvcr1 (FLVCR choline and heme transporter 1)
- Guca1a (guanylate cyclase activator 1A)
- Guca1b (guanylate cyclase activator 1B)
- Hars1 (histidyl-tRNA synthetase 1)
- Hars2 (histidyl-tRNA synthetase 2, mitochondrial)
- Hgsnat (heparan-alpha-glucosaminide N-acetyltransferase)
- Hkdc1 (hexokinase domain containing 1)
- Idh3a (isocitrate dehydrogenase (NAD(+)) 3 catalytic subunit alpha)
- Idh3b (isocitrate dehydrogenase (NAD(+)) 3 non-catalytic subunit beta)
- Idh3g (isocitrate dehydrogenase (NAD(+)) 3 non-catalytic subunit gamma)
- Ift140 (intraflagellar transport 140)
- Ift172 (intraflagellar transport 172)
- Ift43 (intraflagellar transport 43)
- Impg1 (interphotoreceptor matrix proteoglycan 1)
- Impg2 (interphotoreceptor matrix proteoglycan 2)
- Iqcb1 (IQ motif containing B1)
- Kiaa1549 (KIAA1549 homolog)
- Kif3b (kinesin family member 3B)
- Kiz (kizuna centrosomal protein)
- Klc4 (kinesin light chain 4)
- Klhl7 (kelch-like family member 7)
- Mak (male germ cell-associated kinase)
- Mertk (MER proto-oncogene, tyrosine kinase)
- mt-Atp6 (ATP synthase 6, mitochondrial)
- Myo7a (myosin VIIA)
- Nek2 (NIMA-related kinase 2)
- Nek2l1 (NIMA (never in mitosis gene a)-related kinase 2-like 1)
- Nphp4 (nephrocystin 4)
- Nr2e3 (nuclear receptor subfamily 2, group E, member 3)
- Pcare (photoreceptor cilium actin regulator)
- Pcdh15 (protocadherin related 15)
- Pcyt1a (phosphate cytidylyltransferase 1A, choline)
- Pdzd7 (PDZ domain containing 7)
- Pigt (phosphatidylinositol glycan anchor biosynthesis, class T)
- Pnpla6 (patatin like domain 6, lysophospholipase)
- Pnpla7 (patatin like domain 7, lysophospholipase)
- Poc1b (POC1 centriolar protein B)
- Pomgnt1 (protein O-linked mannose N-acetylglucosaminyltransferase 1 (beta 1,2-))
- Prcd (photoreceptor disc component)
- Prom1 (prominin 1)
- Prpf6 (pre-mRNA processing factor 6)
- Rbp3 (retinol binding protein 3)
- Reep6 (receptor accessory protein 6)
- Rnu4-2 (RNA, U4 small nuclear 2)
- Rnu6-1 (RNA, U6 small nuclear 1)
- Rnu6-8 (RNA, U6 small nuclear 8)
- Rnu6-9 (RNA, U6 small nuclear 9)
- Rom1 (retinal outer segment membrane protein 1)
- Rp1 (RP1, axonemal microtubule associated)
- Rp1l1 (RP1 like 1)
- Rp9 (RP9, pre-mRNA splicing factor)
- Rpgrip1l (Rpgrip1-like)
- Sag (S-antigen visual arrestin)
- Saxo6 (stabilizer of axonemal microtubules 6)
- Sema4a (semaphorin 4A)
- Slc4a7 (solute carrier family 4 member 7)
- Slc7a14 (solute carrier family 7, member 14)
- Spata7 (spermatogenesis associated 7)
- Tbc1d32 (TBC1 domain family, member 32)
- Tfam (transcription factor A, mitochondrial)
- Tmem216 (transmembrane protein 216)
- Topors (TOP1 binding arginine/serine rich protein, E3 ubiquitin ligase)
- Ttc8 (tetratricopeptide repeat domain 8)
- Ttll5 (tubulin tyrosine ligase like 5)
- Ush1c (USH1 protein network component harmonin)
- Ush1g (USH1 protein network component sans)
- Vwa8 (von Willebrand factor A domain containing 8)
- Whrn (whirlin)
- Zfp513 (zinc finger protein 513)
- Zmat2 (zinc finger, matrin type 2)
- Znf408 (zinc finger protein 408)

Identifier: DOID:10584
Synonyms: pericentral pigmentary retinopathy; pigmentary retinopathies; pigmentary retinopathy; RP; tapetoretinal degeneration; tapetoretinal degenerations
Parent terms: is a retinal degeneration; is a fundus dystrophy; is a Hereditary Eye Diseases
Child terms with annotated genes: Usher syndrome (17); Alstrom syndrome (1); retinitis pigmentosa 102 (1); retinitis pigmentosa 103 (1); retinitis pigmentosa 105 (1); retinitis pigmentosa 106 (1); retinitis pigmentosa 107 (1); retinitis pigmentosa 108 (1); isolated microphthalmia 5 (1); retinitis pigmentosa 76 (1); retinitis pigmentosa 96 (1); retinitis pigmentosa 93 (1); retinitis pigmentosa 91 (2); retinitis pigmentosa 92 (1); retinitis pigmentosa 79 (1); retinitis pigmentosa 98 (1); retinitis pigmentosa 97 (1); retinitis pigmentosa 80 (1); retinitis pigmentosa 78 (1); retinitis pigmentosa 99 (1); retinopathy-sensory neuropathy syndrome (1); Senior-Loken syndrome 4 (1); retinitis pigmentosa 100 (1); retinitis pigmentosa 101 (1); early-childhood-onset neurodegeneration with retinitis pigmentosa, sensorineural hearing loss, and demyelinating peripheral neuropathy (1); multiple congenital anomalies-hypotonia-seizures syndrome 3 (1); PHARC syndrome (1); retinitis pigmentosa 81 (1); cone-rod dystrophy 14 (1); retinitis pigmentosa 77 (1); retinal cone dystrophy 4 (1); short stature, hearing loss, retinitis pigmentosa, and distinctive facies (1); short-rib thoracic dysplasia 9 with or without polydactyly (1); Leber congenital amaurosis 14 (1); Leber congenital amaurosis 3 (1); retinitis pigmentosa 59 (1); retinitis pigmentosa 20 (1); retinitis pigmentosa 19 (1); retinitis pigmentosa 32 (1); retinitis pigmentosa 18 (1); retinitis pigmentosa 35 (1); retinitis pigmentosa 12 (2); retinitis pigmentosa 67 (2); retinitis pigmentosa 39 (1); retinitis pigmentosa 75 (1); retinitis pigmentosa 58 (1); retinitis pigmentosa 71 (1); retinitis pigmentosa 54 (1); retinitis pigmentosa 28 (1); retinitis pigmentosa 33 (1); retinitis pigmentosa 38 (1); retinitis pigmentosa 26 (1); retinitis pigmentosa 47 (1); retinitis pigmentosa 55 (1); retinitis pigmentosa 56 (1); retinitis pigmentosa 4 (2); retinitis pigmentosa 61 (1); retinitis pigmentosa 68 (1); retinitis pigmentosa 40 (1); retinitis pigmentosa 41 (1)
